Organism: Mus musculus
Source: TransmiR v3, ChIP-seq

Level 1: binding at a predicted promoter (19):
mmu-mir-101c, mmu-mir-103-1, mmu-mir-12180, mmu-mir-12185, mmu-mir-12197, mmu-mir-1843a, mmu-mir-187, mmu-mir-1945, mmu-mir-1964, mmu-mir-22, mmu-mir-339, mmu-mir-350, mmu-mir-378d, mmu-mir-5104b, mmu-mir-6236, mmu-mir-7001, mmu-mir-7008, mmu-mir-7065, mmu-mir-7073

Level 2: binding at a promoter supported by high-throughput data (51):
mmu-mir-128-1, mmu-mir-6900, mmu-mir-7237, mmu-mir-6910, mmu-mir-5125, mmu-mir-709, mmu-mir-32, mmu-mir-1958, mmu-mir-7067, mmu-mir-1938, mmu-mir-3057, mmu-mir-6952, mmu-mir-5113, mmu-mir-6970, mmu-mir-698, mmu-mir-6979, mmu-mir-1291, mmu-mir-7661, mmu-mir-3572, mmu-mir-6913, mmu-mir-7054, mmu-mir-3084-1, mmu-mir-6905, mmu-mir-7578, mmu-mir-101b,
mmu-mir-6912, mmu-mir-6971, mmu-mir-301a, mmu-let-7d, mmu-mir-5621, mmu-mir-7045, mmu-mir-148b, mmu-mir-3618, mmu-mir-1306, mmu-mir-7652, mmu-mir-7049, mmu-mir-3101, mmu-let-7f-1, mmu-mir-7052, mmu-mir-3069, mmu-mir-6984, mmu-mir-7046, mmu-mir-7061, mmu-mir-7648, mmu-mir-7682, mmu-let-7a-1, mmu-mir-6966, mmu-mir-686, mmu-mir-8119, mmu-mir-677,
mmu-mir-706

Transcription factor: Notch1 (notch 1)
